NKX6-1 (NK6 homeobox 1)
Homo sapiens, ChEA3 tissue library, endocrine glands

Content: genes co-expressed with the factor in samples of this tissue

Co-expressed genes (300):
TRDJ2, BANF2, LGALS7B, DLX1, UBTFL6, NKX2-4, ECRG4, SCGB3A1, AMY1C, CD207, WFDC2, KLK12, CRYGN, DMKN, BFSP2, SOX9, ADIG, CTD-3116E22.6, KCNA5, RP11-216L13.16, PSMC1P5, RPS4X, ISLR, TPPP3, LRRC15,
ISCA2P1, METRN, KRT83, S100A5, TRDC, CLIC3, CAPSL, INO80B-WBP1, DYNLRB2, MARCKSL1, SERPINA1, COMP, COL9A3, PCSK1N, TRAV8-4, ST6GALNAC2, C16orf89, CPE, ADGRG1, NMB, PPDPF, PPEF1, ADM2, AC012314.1, AC012314.2,
AC012314.3, AC012314.4, AC012314.5, AC012314.6, DRD1, VEGFC, KRT71, CLDN3, DNASE2, SFTPA1, FOXA2, CLU, SPATA20P1, SMOC2, TNFRSF8, INHBC, XG, SLC5A7, SERTM1, FAM181A, FZD10, APOL5, OR51E1, ETV4, DAP,
RPL39P40, EEF1G, CHI3L2, CST4, NFKBIL1, GBA3, FOXP4, COPZ1, TRDJ3, ZBED2, CST1, FUCA1, RP11-208G20.2, RSPO4, VSIG2, KRT2, APMAP, PALM, TRAV21, ERFE, RP11-1348G14.6, CPZ, PLAAT2, RP11-787D11.1, BMP7,
CD1E, AP000351.13, SFRP2, TMED3, RAB25, CD81, RP11-57G22.1, MMP15, CIMAP1C, CCL17, TMPRSS6, COXFA4L2, CCNI, GPX3, APLNR, AP1M2, COPRS, C1QTNF5, AIP, COX4I2, IGFL2, RP11-848P1.7, NALF2, TPRG1L, MMP28,
MYO5BP2, ABHD12, ZBTB42, CYP2S1, REN, S100A13, KLK11, GABRD, KLK5, ORMDL3, SLC25A47, MXRA8, PRPF6, OR7E102P, LMAN2, MAL, PRAG1, TMEM125, OLFML2A, PRKCSH, RTN4RL2, CIMAP3, PDIA3, CD1B, ZNF750,
SPRYD3, MED29, CTSLP4, EDARADD, CNN2, GJD3, C1QL1, CD1C, C2CD4D, F8A3, RAMP2, SPACA5, PAK1, AHCY, RRBP1, PPP1R11, SYNDIG1, EMD, CFAP126, TOMM20, PRKAR1B, CRIP2, GNL1, IFFO2, SYS1,
XXCOS-LUCA11.5, HPCAL4, SH2B2, WDR86, CHST2, RAB11B, PCP4L1, FAM174B, NHERF2, UBE2QL1, HEBP1, VASN, ZNF575, DAPL1, SLC5A5, MFSD6L, A4GALT, IGFBP6, ATP6V0E2, IFNWP19, SLC25A42, CCL8, UBTFL5, LHFPL1, RPL12,
FAM167A, SKI, CX3CR1, EPHB6, CRIP1, HTR1E, PDLIM4, CD1A, PRR15, KDELR1, CDC42EP5, TMEM141, SBSN, PRRX2, LPCAT2, RAB41, PNMA6A, FCER1A, ARMCX2, TPT1, RP11-599B13.8, MANF, PBXIP1, KRT18, RNF224,
LINGO1, MLLT10P2, PGF, RPS23, KLHDC7A, RPS3A, TCTA, TAPBPL, AGPAT1, RP4-798A17.5, SUMF2, C1orf210, SSU72, LITAF, GALNT18, IGSF8, DLX3, JUP, EGR4, EFEMP2, GFRA2, LY75, TMED9, TMC4, SERPING1,
BCAM, LOC401913, CITED4, CYBA, RPL24, KLK10, SEMA3F, B3GNT9, CLDN2, CYCSP10, DMRTC1B, FYN, CLDN9, GJB4, REEP5, RPS18, MRGPRE, RTN3, RP3-422G23.4, RP11-468N14.6, GHDC, CHST10, PEF1, HNRNPUL2, CTDNEP1,
SDF4, PPIC, GNB2, OR6R1P, LAD1, ISM1, NCSTN, HPCA, ECI1, HSP90B1, RALY, ATXN7L3B, HHIPL2, CXXC5, RP11-613E4.4, RPL6, BACC1, FBXL16, TSHZ3, CDC42EP2, CDH16, CDK5RAP2, CCDC85B, HSPA1L, PIGT
